Gene set: neuron remodeling (GO:0016322)
Species: Drosophila melanogaster
Database: FlyEnrichr library GO Biological Process GeneRIF Predicted zscore
Set type: genes predicted for the term from their co-expression with genes already linked to it

Genes (55):
POSH, Nup214, Rip11, Ge-1, step, SMC1, yki, mop, spg, cmet, msps, scra, mst, Sym, pav, kuz, dos, kibra, Nup98-96, spi, cpb, loco, Orai, cnk, Spc105R,
pnt, RhoGAP18B, aop, pcm, Apc, zfh1, wge, Pak3, emb, Strica, Dcr-1, vimar, AGO2, Vang, scny, ncd, E2f1, Dark, ena, mld, Prosap, ush, Src42A, mei-41, pds5,
Sec6, yata, robo1, Nup154, Hipk
